Organism: Mus musculus
Source: CellMarker 2.0
Tissue: Pancreas
Condition: normal

Marker genes (1):
- Nestin: experiment (PMID 22266322)

Cell type: Progenitor cell, Pancreas
Papers: Reversible immortalization of Nestin-positive precursor cells from pancreas and differentiation into insulin-secreting cells. Biochemical and biophysical research communications 2012 (PMID 22266322)
